GO term: N-acylphosphatidylethanolamine-specific phospholipase D activity
Species: Saccharomyces cerevisiae S288C
Database: Gene Ontology annotations
Description: Catalysis of the reaction: an N-acyl-1,2-diacyl-sn-glycero-3-phosphoethanolamine (NAPE) + H2O = an N-acylethanolamine (NAE) + a 1,2-diacyl-sn-glycero-3-phosphate + H+.
Identifier: GO:0070290
Synonyms: N-acyl-phosphatidylethanolamine-specific phospholipase D activity; NAPE-specific phospholipase D activity
Parent terms: is a D-type glycerophospholipase activity
Aspect: molecular function
Evidence codes: IBA biological aspect of ancestor; IEA electronic annotation

Genes annotated directly (1):
- FMP30 (N-acetylphosphatidylethanolamine-hydrolyzing phospholipase D): enables, IEA; IBA
